respiratory burst after phagocytosis
Mus musculus, Gene Ontology annotations

A phase of elevated metabolic activity, during which oxygen consumption increases, that occurs in neutrophils, monocytes, and macrophages shortly after phagocytosing material. An enhanced uptake of oxygen leads to the production, by an NADH dependent system, of hydrogen peroxide (H2O2), superoxide anions and hydroxyl radicals, which play a part in microbiocidal activity.

Identifier: GO:0045728
Synonyms: metabolic burst after phagocytosis; oxidative burst after phagocytosis
Parent terms: is a respiratory burst involved in defense response
Aspect: biological process
Evidence codes: IEA electronic annotation; IMP mutant phenotype; ISO sequence orthology

Genes annotated directly (3):
- Trem2 (triggering receptor expressed on myeloid cells 2): involved in, IMP (occurs in microglial cell) PMID:30548312
- Selenok (selenoprotein K): acts upstream of or within, IMP (occurs in bone marrow macrophage) PMID:21220695
- Cybc1 (cytochrome b 245 chaperone 1): involved in, IMP PMID:28351984; IEA; ISO
